GO term: cellular response to temperature stimulus
Species: Rattus norvegicus
Database: Gene Ontology annotations
Description: Any process that results in a change in state or activity of a cell (in terms of movement, secretion, enzyme production, gene expression, etc.) as a result of a temperature stimulus.
Identifier: GO:0071502
Synonyms: cellular response to thermal stimulus
Parent terms: is a response to temperature stimulus
Aspect: biological process
Evidence codes: IDA direct assay; IEP expression pattern; ISO sequence orthology; ISS sequence or structural similarity

Genes annotated directly (3):
- Kcnk4 (potassium two pore domain channel subfamily K member 4): involved in, IDA PMID:15677687
- Trpm2 (transient receptor potential cation channel, subfamily M, member 2): involved in, ISS; ISO
- Trpv1 (transient receptor potential cation channel, subfamily V, member 1): involved in, IEP PMID:20206612
